SNU-1041
Homo sapiens, Enrichr library DepMap CRISPR GeneDependency CellLines 2023

Set type: genes whose CRISPR knockout reduces the fitness of a cancer cell line
Resource: https://depmap.org/

Genes (541):
KLF16, DDX28, C9orf78, KCNJ9, UQCC3, PPP6C, METTL1, ATIC, LYRM7, TP63, NXT1, RHPN1, ARF1, MRPL16, IRF2BP2, COQ3, PTTG1, NFU1, COG4, COQ7, KIAA1143, SLC25A38, MIMS1, TIMM8A, MCCD1,
SAP130, TFAP4, ANXA8L1, IMMT, MIOS, MRPL19, PSMG1, MRPS28, COA6, LLPH, SNX32, UBE2V1, STX4, RELA, DAGLB, TMEM242, PNISR, HSD17B12, MTERF3, MRM2, SLC7A5, CACYBP, HNRNPA1, MRPL12, FLII,
MTHFD1, CENPX, FOSL1, CYC1, LARS2, ENO1, OSBPL9, C12orf56, TMX2, IBA57, NDUFA1, DARS2, DOLPP1, RAD23A, TUFM, BRMS1, NDUFS2, PDCL3, MRPS35, SETD2, PPM1G, ATP5PO, PCM1, HAP1, GLRX5,
AARS2, MBTPS2, PLEKHM1, GART, COX6B1, RNF31, PET117, COX11, DNAJA1, MRPL48, PTCD1, RNF40, CENPO, AASDHPPT, ECSIT, NDUFB11, HARS2, NDUFA10, MAP3K11, RNF168, GFM2, WDR76, TSEN34, LGALS7B, ALG5,
NDUFA2, DNAJC13, METTL17, THRAP3, CDCA3, OR4K1, ANKRD52, NDUFS1, PYURF, MRPL51, MRPS25, GRSF1, SPICE1, CNIH2, MRPL40, CCDC12, MRM3, TWF1, RPUSD3, UBA6, MRPL23, H2AC7, ATP6V0E1, POLG, HSD17B10,
LIN54, IFRD2, CTXN1, CEP295, DSCC1, COA7, COG6, CAMLG, CFDP1, NDUFA6, CARM1, CEPT1, MMGT1, TSLIG3B, MRPL1, WDR91, GCSH, UBR5, JMJD6, HAPSTR1, RRP36, DEF8, NAA30, C1D, PRDX2,
YBEY, PTDSS1, NDUFB4, SLC25A26, GET4, SSR2, RFK, MRPS18B, RPIA, DOLK, MRPL24, RGP1, PDSS1, NDUFB2, PPA2, NDUFA8, MRPL22, MRPL28, APC, TRMT10C, ATP5PF, RCOR2, CSKMT, WDR4, TMEM209,
GTPBP8, CLPP, COX15, OR4N2, RBIS, CLPX, KEAP1, H3C4, NDUFAF7, NSMCE1, OR9G1, MYBL2, NDUFA13, INKA1, PRKRIP1, MTO1, HK2, PFAS, NDUFA5, XKR8, MICOS10, CYB5B, MRPL2, RAB10, AP2A1,
NUBPL, ZNRD2, SCGB2A1, SIGLEC11, NDUFC1, NDUFAF4, MRPL9, GPATCH1, RPP25L, FADD, OGA, TCERG1, PRDM10, TEDC1, TIMM17A, ZBTB24, TMEM230, ATXN10, TNPO1, SMIM7, MRPS31, PPP1R35, CARS2, DDN, TSNAXIP1,
SLIRP, C18ORF21, FIS1, MRPL50, EMC6, ADSS2, NOA1, NAA38, DPM2, TRIT1, TROAP, NUP35, SLC39A10, DHODH, CAD, MZT2A, LAMTOR4, HEMK2, NKAPD1, PC, MRPL17, ELOF1, RASGRP2, MPV17L2, H2AC25,
CIT, OST4, TADA2A, SLC35A1, TSFM, MRPL54, SETDB1, NPM3, FPGS, FAR2, SNAI2, C8orf33, NCOA4, KCTD10, MDH2, ZFX, MRPS9, COQ8B, CCDC85B, GPI, GNPNAT1, FARS2, ERI1, ZNF593, WAPL,
VPS53, PPIH, FASTKD5, BECN1, NDUFB6, DMAC1, IDH3A, STXBP3, PLAC9, NR2C2AP, SCNM1, OSER1, RRAGC, H3-3B, FOXRED1, RHOF, ABHD11, UBE2H, SLC38A2, AIFM1, PMVK, MRPL20, LARP4, B4GAT1, NASP,
EFR3A, EMC1, COXFA4, VPS45, EXOC2, CENPQ, TMSB10, CHKA, VPS52, SLC3A2, GATB, AMBRA1, FAM229A, UQCRQ, GET1, NFYA, BIRC6, JUNB, SOWAHC, KDM8, RSRC2, VMA21, NDUFA9, NDUFV1, GMNN,
EMC4, ZNF143, H3C7, PYGM, DNAJB6, IMPDH2, RELT, SDHAF2, H2AC21, COX6C, MAST1, TRUB2, EHMT2, MRPL44, ERBB2, SETD1B, SLX9, RAB6A, MRPL13, NDUFV2, RARS2, BCS1L, WARS2, CENPP, UMPS,
UQCRB, XRCC2, COG7, MIPEP, RPUSD4, QRICH1, NDUFS3, POC1A, PPP6R3, CYP2W1, BAZ1B, TAFAZZIN, GATC, RANBP3, COQ10B, PMM2, FDX1, AURKAIP1, BSN, ATP5MG, MRPS17, SNRPA, CDC25A, MTRFR, WAC,
COA5, MRPL47, GCN1, MRPL58, KRT33A, TEDC2, RTN4IP1, PTAR1, MRPL18, POLR3D, MRPS27, ACSL3, COX19, RABIF, NDUFAF6, SMIM3, CPAMD8, NDUFAF3, QRSL1, MRPL15, TM7SF2, ZC3H13, BLTP2, C17orf58, PPCDC,
TRIM28, TAF1D, PROCA1, DNLZ, MRPS26, KIFBP, JTB, MRPS6, PARN, MRPL3, ATP5MC1, CLUH, CTDSPL2, TEFM, TIPRL, UGDH, POLG2, WDR83OS, CTTN, GTF3C6, PKN2, MRPS7, SLC33A1, MRPL14, COX4I1,
UQCR10, KRTAP10-9, MRPL46, VTI1B, NSUN4, NUP58, BAP1, ADAM11, RCC1L, CHTF18, VPS54, RBM5, MTG1, PXN, BOLA3, C1QBP, SETD5, ARF6, DPY30, GADD45GIP1, TMEM167A, NDUFA3, RAB7A, SCO2, LIAS,
UBIAD1, FCHO2, GOLGA6B, SDHB, CWF19L1, CLK2, XYLT2, EPOP, UBE2S, TIMMDC1, MRPS18C, SCO1, NDE1, NISCH, TKT, RRAD, TXN2, SRRM2, SSBP1, ARFGEF1, MECR, OTUD5, MTRF1L, HAPLN2, COX10,
SLC25A42, STAMBP, PDCD5, ACAD9, PIGH, GSTP1, NDUFB5, EIF5B, DROSHA, NAMPT, COG5, DENND4B, COQ2, TUBE1, MTERF4, EXOC8, DLD, ZFC3H1, SCYL1, KLF5, SNRNP48, ZFP36L2, COASY, PDSS2, HNRNPD,
IPPK, SLC25A51, MRPS15, PRRC2A, EARS2, RMND1, CS, HSPA13, CACNB3, SLC2A1, COQ5, RAB11A, HSF1, MCAT, MRPS30, REXO2, UQCR11, ATP5ME, REV3L, NPB, UXS1, H1-2, PDE12, NDUFB8, PITRM1,
PRCC, COX18, FSCN1, ERAL1, YIPF2, HNRNPUL2, TLCD1, FANCM, POLE3, BRAP, SLC35B2, TACC3, COA3, COX5B, LRFN4, PGM3
